Organism: Arabidopsis thaliana
Source: Gene Ontology annotations
Aspect: cellular component
Evidence codes: IBA biological aspect of ancestor; IEA electronic annotation; ISS sequence or structural similarity

Genes annotated directly (6):
- AT1G67680 (SRP72 RNA-binding domain-containing protein): part of, IBA; IEA
- AT1G67650 (SRP72 RNA-binding domain-containing protein): part of, IBA; IEA
- AT5G61970 (signal recognition particle-related / SRP-like protein): part of, IEA; IBA
- AT2G43640: part of, IEA; IBA
- ATHSRP54A: part of, IBA; ISS PMID:8292790
- AT1G15405 (ncRNA): part of, IEA

Genes annotated directly: part of, IBA (4):
AT1G48160, AT1G48900, AT3G49100, AT5G49500

GO term: signal recognition particle, endoplasmic reticulum targeting
A ribonucleoprotein particle of 325 kDa composed of a 7S (300 nucleotide) RNA molecule and a complex of six different polypeptides. This binds both to the N-terminal signal peptide for proteins destined for the endoplasmic reticulum as they emerge from the large ribosomal subunit and also to the ribosome. This binding arrests further translation thereby preventing the proteins from being released into the cytosol. The SRP-ribosome complex then diffuses to the endoplasmic reticulum where it is bound to the signal recognition particle receptor, which allows resumption of protein synthesis and facilitates the passage of the growing polypeptide chain through the translocon. Through a process involving GTP hydrolysis, the SRP-SRP receptor complex dissociates and SRP returns to the cytosol. Of the six polypeptides of SRP the 54 kDa subunit (SRP54) is the central player. It contains an N-terminal GTPase domain and a C-terminal domain that binds directly to the signal peptide and the SRP RNA. Examples of this component are found in Mus musculus, Saccharomyces cerevisiae and Arabidopsis thaliana.
Identifier: GO:0005786
Synonyms: signal sequence receptor complex; SRP
Parent terms: is a signal recognition particle
